# Cerebral_peduncle (part 1 of 2)

Organism: Homo sapiens
Source: Enrichr library Jensen TISSUES
Set type: genes or proteins expressed in a tissue or cell type
Resource: http://tissues.jensenlab.org/

Genes (4907):
61E3, A1CF, A2M, A6NFM0, AACS, AADAT, AAK1, AAMDC, AAMP, AARS1, AARS2, AASDHPPT, AATF, ABAT, ABCA13, ABCA3, ABCA5, ABCA8, ABCB9, ABCC1, ABCC5, ABCD3, ABCE1, ABCG4, ABHD11,
ABHD14B, ABHD17A, ABHD18, ABHD3, ABHD6, ABI1, ABI3BP, ABITRAM, ABLIM1, ABLIM3, ABRACL, ABTB1, AC115618, ACAA1, ACAA2, ACACA, ACADS, ACADSB, ACADVL, ACAP1, ACAT1, ACAT2, ACHE, ACIN1, ACLY,
ACOT7, ACOT8, ACP1, ACSBG1, ACSL3, ACSL5, ACTA2, ACTL6B, ACTL8, ACTN1, ACTR10, ACTR1A, ACTR1B, ACTR2, ACTR3, ACVR1B, ACVR2A, ACYP2, ADAM10, ADAM12, ADAM22, ADAM32, ADAM9, ADAMTS15, ADAMTS18,
ADAMTS19, ADAMTS3, ADAMTSL3, ADAMTSL4, ADAR, ADARB1, ADCK2, ADCY1, ADCY3, ADCY5, ADD1, ADD2, ADD3, ADGRD2, ADGRF5, ADGRG1, ADGRL1, ADH4, ADH5, ADIPOR1, ADIPOR2, ADIRF, ADNP, ADO, ADPGK,
ADRA2C, ADRM1, ADSL, AEBP1, AEBP2, AFF3, AFF4, AFG2A, AFTPH, AGAP1, AGAP3, AGL, AGO2, AGPAT1, AGPAT3, AGR3, AGT, AGXT2, AHCTF1, AHCY, AHCYL1, AHR, AHSA1, AHSA2P, AIG1,
AIMP1, AIP, AK1, AK2, AK5, AK7, AKAP11, AKAP12, AKAP13, AKAP17A, AKAP8, AKAP8L, AKIP1, AKIRIN1, AKIRIN2, AKR1A1, AKR1B1, AKR1E2, AKR7A2, AKT1, AKT3, AKTIP, ALAD, ALAS1, ALDH18A1,
ALDH1A1, ALDH1A2, ALDH2, ALDH3A2, ALDH6A1, ALDH7A1, ALDH9A1, ALDOC, ALK, ALKBH4, ALKBH5, ALS2, ALS2CL, AMD1, AMMECR1, AMN, AMPD2, AMPH, AMT, AMZ2, ANAPC1, ANAPC11, ANAPC13, ANAPC5, ANAPC7,
ANGEL1, ANK2, ANK3, ANKAR, ANKH, ANKHD1, ANKRA2, ANKRD10, ANKRD11, ANKRD13C, ANKRD16, ANKRD2, ANKRD20A1, ANKRD24, ANKRD30B, ANKRD31, ANKRD35, ANKRD42, ANKS1A, ANO8, ANP32A, ANP32B, ANP32E, ANXA11, ANXA5,
ANXA6, ANXA7, ANXA8L1, AOC3, AP1B1, AP1S3, AP2A1, AP2B1, AP2M1, AP2S1, AP3B1, AP3B2, AP3D1, AP3S1, AP5S1, APBA2, APBB1, APC2, APEH, APEX1, APLP1, APLP2, APMAP, APOC2, APOD,
APOE, APOL1, APOL2, APOL3, APOO, APP, APPBP2, APRT, AQP1, AQP6, ARB2A, ARCN1, ARF1, ARF3, ARF4, ARF5, ARFGAP1, ARFGAP3, ARFGEF1, ARFGEF2, ARFGEF3, ARFIP2, ARFRP1, ARGLU1, ARHGAP1,
ARHGAP10, ARHGAP17, ARHGAP18, ARHGAP21, ARHGAP22, ARHGAP26, ARHGAP33, ARHGAP35, ARHGAP4, ARHGAP42, ARHGAP44, ARHGAP45, ARHGAP5, ARHGDIB, ARHGEF1, ARHGEF10L, ARHGEF12, ARHGEF17, ARHGEF18, ARHGEF2, ARHGEF25, ARHGEF4, ARHGEF6, ARID1A, ARID5B,
ARIH2, ARK2C, ARK2N, ARL13A, ARL2BP, ARL3, ARL4C, ARL4D, ARL5A, ARL6IP1, ARL6IP4, ARL6IP5, ARL8B, ARMC6, ARMCX1, ARMCX3, ARMCX6, ARNT2, ARPC1A, ARPC2, ARPC3, ARPC4, ARPC5, ARPIN, ARPP19,
ARRB2, ARRDC1, ARRDC1-AS1, ARSG, ARSK, ARTN, ARV1, ARVCF, AS3MT, ASAH1, ASAP1, ASAP2, ASAP3, ASB13, ASB8, ASCL1, ASH2L, ASIC4, ASL, ASMTL, ASNS, ASPH, ASPHD1, ASRGL1, ASS1,
ASXL1, ASXL2, ATAT1, ATF4, ATF5, ATG13, ATG2A, ATG3, ATG4B, ATG4D, ATG9A, ATOH8, ATOSA, ATOSB, ATOX1, ATP10B, ATP11B, ATP13A1, ATP13A2, ATP13A3, ATP13A4, ATP1A1-AS1, ATP1A2, ATP1A3, ATP1B2,
ATP1B3, ATP2A1, ATP2A2, ATP2B1, ATP2B2, ATP2B4, ATP5F1A, ATP5F1B, ATP5F1D, ATP5F1E, ATP5IF1, ATP5MC2, ATP5MC3, ATP5MF, ATP5MG, ATP5MJ, ATP5MK, ATP5PB, ATP5PD, ATP5PO, ATP6AP1, ATP6AP2, ATP6V0A1, ATP6V0B, ATP6V0C,
ATP6V0D1, ATP6V0E1, ATP6V0E2, ATP6V1A, ATP6V1B2, ATP6V1D, ATP6V1F, ATP6V1G1, ATP6V1G2, ATP6V1H, ATP8A2, ATP8B4, ATP9A, ATPAF1, ATRAID, ATRN, ATRNL1, ATRX, ATXN1, ATXN10, ATXN2L, AUP1, AVPI1, AWAT1, AZGP1,
AZI2, AZIN1, B1H0U8, B2M, B3GAT1, B3GAT3, B3GLCT, B3GNT1, B3GNT4, B4GALT4, B4GALT5, BAALC, BABAM1, BACE1, BAG1, BAG3, BAG5, BAG6, BAHD1, BAIAP2, BANF1, BAP1, BASP1, BAZ1B, BAZ2A,
BBC3, BBLN, BBS1, BBS2, BCAN, BCAP31, BCAS1, BCAT2, BCKDHA, BCL11A, BCL2, BCL2L1, BCL2L13, BCL2L2, BCL6, BCL7B, BCL7C, BCLAF1, BCOR, BCR, BDH1, BECN1, BEGAIN, BEND5, BEST1,
BEX1, BEX3, BEX4, BHLHE41, BICRA, BIN1, BIRC6, BIVM, BLCAP, BLOC1S1, BLOC1S6, BLTP1, BLTP2, BLTP3B, BLVRB, BMAL1, BMERB1, BMI1, BMP1, BMP7, BNC2, BNIP2, BNIP3, BNIP3L, BOC,
BOK, BORCS6, BPHL, BRD2, BRD3, BRD4, BRD8, BRD9, BRI3, BRINP1, BRMS1, BRMS1L, BROX, BRPF1, BRWD3, BSDC1, BSG, BSN, BTAF1, BTBD1, BTBD16, BTBD2, BTBD3, BTBD6, BTF3L4,
BTG1, BTG2, BTN2A2, BTN3A1, BTNL3, BUB3, BUD31, BZW1, BZW2, C11ORF48, C11orf58, C11orf68, C12orf57, C12orf76, C14orf132, C14orf39, C15orf61, C16orf78, C17orf75, C19orf53, C1D, C1orf115, C1orf122, C1orf198, C1orf21,
C1orf35, C1orf52, C1orf56, C1orf87, C1QA, C1QBP, C1QL1, C1QTNF6, C1RL, C2CD2L, C2orf68, C2orf69, C3, C3orf18, C5orf15, C5orf24, C6orf62, C8orf33, C9orf85, CA10, CA11, CA14, CA2, CA4, CAB39,
CABIN1, CABP1, CACNA1A, CACNA1G, CACNA2D2, CACNB3, CACNB4, CACYBP, CADM1, CADM3, CADPS2, CAGE1, CALB1, CALB2, CALCOCO1, CALCOCO2, CALM1, CALM2, CALM3, CALN1, CALR, CALU, CALY, CAMK2G, CAMK2N1,
CAMK2N2, CAMKK2, CAMLG, CAMSAP2, CAMTA1, CANT1, CANX, CAP1, CAP2, CAPN1, CAPN12, CAPN2, CAPNS1, CAPRIN1, CAPRIN2, CAPS2, CAPZA2, CAPZB, CARHSP1, CARM1, CARMIL2, CARMIL3, CARS1, CARS2, CASC3,
CASD1, CASK, CASP8, CASP9, CASTOR3P, CASZ1, CATSPERZ, CAVIN1, CAVIN3, CBLN1, CBR1, CBS, CBX1, CBX2, CBX3, CBX5, CBX6, CBX7, CCAR1, CCDC110, CCDC117, CCDC120, CCDC125, CCDC136, CCDC148,
CCDC157, CCDC174, CCDC18, CCDC186, CCDC198, CCDC22, CCDC25, CCDC28B, CCDC47, CCDC62, CCDC71, CCDC73, CCDC8, CCDC83, CCDC85A, CCDC85B, CCDC9, CCDC90B, CCDC92, CCER1, CCKBR, CCNC, CCND2, CCND3, CCNDBP1,
CCNG1, CCNG2, CCNI, CCNP, CCNQ, CCNY, CCS, CCT2, CCT3, CCT4, CCT5, CCT6A, CCT7, CCT8, CD109, CD151, CD164, CD2, CD2BP2, CD320, CD46, CD47, CD53, CD59, CD6,
CD63, CD68, CD72, CD74, CD81, CD83, CD9, CD99, CD99L2, CDAN1, CDC123, CDC14B, CDC16, CDC20, CDC25B, CDC37, CDC42, CDC42BPA, CDC42SE2, CDC50A, CDH11, CDH13, CDH18, CDH2, CDH22,
CDHR3, CDIPT, CDK10, CDK11A, CDK12, CDK16, CDK2AP1, CDK2AP2, CDK5, CDK5RAP3, CDKN1A, CDKN1B, CDR1, CDR2L, CDRT15, CDS2, CEACAM19, CEBPB, CEBPD, CEBPE, CELF1, CELF2, CELF3, CELF4, CEMP1,
CEND1, CENPB, CENPBD1P, CENPH, CENPK, CENPL, CENPS-CORT, CEP104, CEP128, CEP15, CEP170, CEP19, CEP20, CEP57L1, CEP85L, CERKL, CERS6, CES1, CES2, CETN3, CFAP20, CFAP298, CFAP300, CFAP36, CFAP410,
CFAP43, CFAP45, CFAP53, CFAP58, CFAP97D1, CFB, CFDP1, CFH, CGAS, CGGBP1, CHAC2, CHCHD3, CHCHD7, CHCT1, CHD1L, CHD4, CHD6, CHD8, CHERP, CHGB, CHID1, CHLSN, CHMP1A, CHMP2B, CHMP3,
CHMP4A, CHMP4B, CHMP5, CHMP6, CHMP7, CHN1, CHN2, CHP1, CHPF, CHPF2, CHPT1, CHRDL1, CHRNB2, CHST15, CHST2, CHST8, CHST9, CHTOP, CHURC1-FNTB, CIAO2A, CIAO2B, CIAPIN1, CIC, CIDEB, CILK1,
CIMIP2A, CIMIP2C, CIRBP, CISD1, CITED2, CIZ1, CKAP4, CKAP5, CKB, CKMT1A, CKMT1B, CKS2, CLASP1, CLASP2, CLASRP, CLCN3, CLCN7, CLDN1, CLDN15, CLDN5, CLDND1, CLEC18C, CLEC3B, CLEC4F, CLIC4,
CLINT1, CLIP1, CLIP2, CLIP3, CLK1, CLK2, CLK3, CLK4, CLNK, CLNS1A, CLPP, CLPX, CLSTN1, CLSTN3, CLTA, CLTC, CLTCL1, CLTRN, CLU, CLUH, CMAS, CMC2, CMC4, CMPK1, CMPK2,
CMTR1, CNBP, CNDP2, CNGB3, CNIH1, CNIH4, CNN3, CNOT1, CNOT2, CNOT7, CNOT9, CNP, CNPPD1, CNPY2, CNPY3, CNPY4, CNR1, CNRIP1, CNST, CNTN1, CNTN4, CNTNAP1, CNTRL, COA4, COASY,
COG1, COG6, COG8, COL11A2, COL16A1, COL18A1, COL24A1, COL27A1, COL28A1, COL4A2, COL5A3, COL6A1, COLGALT1, COLGALT2, COMMD2, COMMD3, COMMD4, COMMD7, COMP, COPA, COPB1, COPB2, COPE, COPG1, COPRS,
COPS3, COPS5, COPS6, COPS7A, COPS8, COPS9, COPZ1, COQ5, COQ8B, COQ9, CORO2B, CORO7-PAM16, COTL1, COX11, COX14, COX17, COX19, COX4I1, COX5A, COX5B, COX6A1, COX6B1, COX6C, COX7A1, COX7A2,
COX7A2L, COX7B, COX7C, COX8A, COXFA4, CPAP, CPE, CPN2, CPSF7, CPT1A, CPT1B, CPTP, CRACDL, CRAT, CRBN, CRCP, CREB3, CREB3L1, CREB3L2, CREB3L3, CREBBP, CREBL2, CREG1, CRELD2, CRIP1,
CRIPTO, CRK, CRMP1, CROCC, CROT, CRTAC1, CRTAM, CRTC3, CRY1, CRY2, CRYAB, CRYGD, CRYL1, CRYM, CS, CSDC2, CSDE1, CSF1, CSF1R, CSGALNACT2, CSK, CSMD3, CSN2, CSNK1A1, CSNK1D,
CSNK1E, CSNK1G2, CSNK2B, CSPG5, CSPP1, CSRNP1, CSRP1, CSRP2, CST3, CSTB, CSTF2, CSTF3, CSTPP1, CTBP1, CTBP2, CTCF, CTDNEP1, CTDSP1, CTDSP2, CTNNA1, CTNNB1, CTNNBIP1, CTNNBL1, CTNND1, CTNND2,
CTSA, CTSB, CTSD, CTSF, CTSH, CTSL, CTTN, CUBN, CUEDC2, CUL1, CUL3, CUL5, CUTA, CUX1, CWC22, CXADR, CXCL8, CXCR2, CXXC5, CYB561D1, CYB5A, CYB5B, CYB5R3, CYB5R5, CYBC1,
CYC1, CYCS, CYFIP1, CYFIP2, CYGB, CYP26B1, CYP27A1, CYP2A13, CYP2A7, CYP4F12, CYP4F2, CYP51A1, CYRIB, CYSLTR2, CYSTM1, CYTH2, CZIB, DAAM2, DAB1, DAB2IP, DACH1, DAD1, DAG1, DALRD3, DAO,
DAP3, DAPK3, DARS1, DAW1, DAZAP1, DAZAP2, DBNDD2, DBP, DCAF4L1, DCAF6, DCAF7, DCAF8, DCBLD1, DCDC2, DCLK1, DCLK3, DCP2, DCTN1, DCTN2, DCTN3, DCTN5, DCTN6, DCTPP1, DCXR, DDAH1,
DDB1, DDB2, DDHD1, DDHD2, DDIT3, DDIT4, DDOST, DDR1, DDRGK1, DDX1, DDX17, DDX18, DDX19B, DDX21, DDX24, DDX39A, DDX39B, DDX3X, DDX41, DDX42, DDX46, DDX47, DDX49, DDX5, DDX53,
DDX54, DDX55, DDX56, DDX59, DEAF1, DECR2, DEGS1, DEK, DELE1, DENND2B, DENND4B, DENND4C, DENND5A, DENR, DERL2, DEUP1, DEXI, DFFA, DGAT2L6, DGCR2, DGCR6, DGCR8, DGKA, DGKD, DGKE,
DGKZ, DGLUCY, DGUOK, DHCR24, DHCR7, DHFR, DHRS1, DHRS3, DHRS4, DHRS7, DHRSX, DHTKD1, DHX15, DHX16, DHX30, DHX32, DHX36, DHX40, DHX9, DIAPH1, DICER1, DIP2C, DIRAS2, DIRC1, DIXDC1,
DKC1, DKK3, DLD, DLG1, DMGDH, DMKN, DMRT2, DMRTB1, DMTN, DMWD, DNAAF5, DNAH17, DNAH3, DNAH6, DNAI3, DNAJA1, DNAJA3, DNAJB1, DNAJB12, DNAJB14, DNAJB6, DNAJC12, DNAJC2, DNAJC24, DNAJC4,
DNAJC6, DNAJC8, DNASE1, DNER, DNM1, DNM3, DNMBP, DNMT1, DNTTIP1, DNTTIP2, DOCK1, DOCK11, DOCK3, DOCK7, DOCK9, DOHH, DOK1, DPH1, DPM1, DPM3, DPP10, DPP6, DPP7, DPP8, DPP9,
DPY19L4, DPY30, DPYSL2, DR1, DRAM2, DRAP1, DRC1, DRC2, DRC4, DRG1, DRG2, DSCR4, DSEL, DSPP, DST, DSTN, DTD2, DTNBP1, DTX4, DUOX2, DUS2, DUSP1, DUSP14, DUSP22, DUSP26,
DUSP3, DUSP5, DUSP8, DUT, DVL1, DXO, DYDC1, DYDC2, DYNC1H1, DYNC1I1, DYNC1I2, DYNC1LI1, DYNC1LI2, DYNC2I2, DYNC2LI1, DYNLL1, DYNLRB1, DYNLT2, DYNLT3, DYRK1A, DYSF, E7EQL1, EAF1, EAPP, EBAG9,
EBP, ECD, ECE1, ECH1, ECHS1, ECPAS, ECSIT, EDEM2, EDF1, EDIL3, EDRF1, EEF1A2, EEF1B2, EEF1D, EEF2, EEIG1, EFCAB13, EFCAB14, EFHD1, EFHD2, EFNA1, EFR3A, EFTUD2, EGFL7, EGFL8,
EGFLAM, EGR4, EHD3, EHD4, EI24, EIF1, EIF1AX, EIF1B, EIF2AK3, EIF2AK4, EIF2B2, EIF2B5, EIF2S1, EIF2S2, EIF3A, EIF3B, EIF3CL, EIF3D, EIF3E, EIF3F, EIF3G, EIF3H, EIF3I, EIF3K, EIF3L,
EIF4A1, EIF4A2, EIF4A3, EIF4B, EIF4E2, EIF4EBP1, EIF4G1, EIF4G2, EIF4H, EIF5, EIF5A, EIF5B, EIF6, ELAVL3, ELMO1, ELMO2, ELMOD2, ELOA, ELOB, ELOC, ELOF1, ELOVL4, ELOVL5, ELP3, EMC2,
EMC3, EMC7, EME2, EMILIN2, EML2, EML4, EML6, EN2, ENC1, ENGASE, ENO1, ENO2, ENOPH1, ENOSF1, ENPP2, ENSA, ENTPD4, ENTPD6, ENTR1, ENTREP2, ENTREP3, ENY2, EOLA1, EOMES, EP300,
EPAS1, EPB41L1, EPB41L3, EPB41L5, EPHB3, EPHB4, EPHX1, EPM2AIP1, EPRS1, EPS15, ERAL1, ERAP1, ERCC1, ERCC3, ERF, ERG28, ERGIC1, ERGIC3, ERH, ERI1, ERLEC1, ERP29, ERP44, ERV3-1, ESCO2,
ESD, ESPN, ESRRA, ESYT1, ESYT2, ETFA, ETFB, ETFRF1, ETHE1, ETNPPL, ETS2, ETV1, ETV2, ETV3, ETV7, EVA1A, EVI2A, EVL, EVPL, EWSR1, EXOC3, EXOC3L2, EXOC4, EXOC6B, EXOC7,
EXOSC3, EXOSC7, EXPH5, EZH1, F3, F8A1, F8A2, FA2H, FAAP20, FABP2, FABP5, FABP7, FADS1, FADS2, FAF2, FAH, FAHD2B, FAIM, FAIM2, FAM107A, FAM107B, FAM111B, FAM120A, FAM131A, FAM131B,
FAM133A, FAM153A, FAM153B, FAM156A, FAM162B, FAM168A, FAM171A1, FAM174A, FAM174C, FAM184A, FAM193B, FAM20B, FAM216A, FAM222A, FAM222B, FAM229B, FAM234B, FAM32A, FAM3C, FAM3D, FAM43B, FAM50A, FAM53B, FAM53C, FAM81B,
FAM89B, FAM8A1, FANK1, FARSB, FASN, FASTK, FAT1, FAT2, FAT4, FAU, FBH1, FBL, FBRS, FBXL12, FBXL14, FBXL3, FBXL5, FBXL7, FBXO16, FBXO21, FBXO34, FBXO41, FBXO7, FBXO8, FBXO9,
FBXW11, FBXW4, FBXW7, FBXW8, FBXW9, FCGRT, FDFT1, FDPS, FDX1, FEM1B, FEM1C, FERD3L, FEZ1, FEZ2, FGD1, FGF1, FGF21, FGF9, FGFR1, FGFR2, FGFR3, FHIT, FHL1, FIBP, FIG4,
FIP1L1, FKBP15, FKBP1A, FKBP1C, FKBP2, FKBP3, FKBP4, FKBP8, FLII, FLJ14082, FLJ22184, FLNA, FLNB, FLOT2, FLYWCH2, FMN1, FMNL2, FMOD, FMR1, FNBP1, FNBP1L, FNBP4, FNTA, FOLR1, FOLR2,
FOLR3, FOXA3, FOXH1, FOXJ1, FOXJ2, FOXJ3, FOXN3, FOXO1, FOXO3, FOXO4, FOXP1, FPGS, FRA10AC1, FRG1, FRMD5, FRMD8, FSCB, FSCN1, FSD1L, FSTL1, FSTL5, FTH1, FTO, FTSJ1, FUBP1,
FUBP3, FUNDC1, FURIN, FUS, FUT3, FUT7, FUT8, FUT9, FUZ, FXR2, FXYD1, FXYD3, FXYD6, FYB1, FYN, FYRD1, FZD7, G0S2, G3BP1, G3BP2, G6PC3, G6PD, GAB2, GAB3, GAB4,
GABARAP, GABARAPL2, GABARAPL3, GABBR1, GABBR2, GABPB2, GABRA1, GABRA6, GABRD, GABRR2, GAD1, GADD45A, GADD45B, GADD45GIP1, GAK, GALNT11, GALNT17, GALNT2, GALNT9, GALNTL5, GALNTL6, GAMT, GANAB, GANC, GAP43,
GAPVD1, GAR1, GAREM2, GARS1, GAS2, GAS2L1, GAS7, GATA2, GATAD2B, GATD3, GATM, GBA2, GBP4, GCA, GCN1, GCOM1, GCSH, GDE1, GDF11, GDI1, GDI2, GDPD1, GDPD2, GDPD5, GEMIN5,
GET1, GET3, GET4, GFAP, GFER, GFOD1, GGA1, GGACT, GGCT, GGH, GGPS1, GH2, GHITM, GIGYF2, GIMAP7, GINM1, GINS2, GIPC1, GIT1, GJA1, GKAP1, GLDN, GLG1, GLI3, GLMP,
GLO1, GLOD4, GLP1R, GLRX, GLRX2, GLRX5, GLS, GLS2, GLT8D1, GLUD2, GLUL, GMFB, GMPS, GNA11, GNA14, GNAI2, GNAO1, GNAQ, GNAS, GNB1, GNB5, GNE, GNG3, GNG4, GNG5,
GNG5B, GNL1, GNL3, GNPAT, GNPDA1, GNPTG, GNS, GOLGA3, GOLGA7, GOLM1, GOLM2, GOLPH3, GON7, GORASP2, GOSR1, GOT1, GOT2, GP1BA, GP1BB, GPAT4, GPATCH4, GPBP1, GPBP1L1, GPC5, GPD1L,
GPI, GPM6A, GPM6B, GPN1, GPN3, GPR107, GPR153, GPR158, GPR27, GPR37, GPRASP1, GPRC5B, GPS1, GPSM1, GPX1, GPX3, GPX4, GRAMD2A, GRB10, GRB2, GRB7, GRHPR, GRIA1, GRIA2, GRIK1,
GRIK2, GRINA, GRIPAP1, GRK6, GRM1, GRM3, GRM4, GRN, GRPEL2, GRTP1, GSE1, GSK3A, GSK3B, GSN, GSS, GSTA4, GSTK1, GSTM3, GSTO1, GSTP1, GSTZ1, GTF2A2, GTF2E2, GTF2F1, GTF2F2,
GTF2H5, GTF2I, GTF3C1, GTF3C2, GTF3C4, GTPBP4, GTSF1L, GUCA2A, GUCY1A1, GUK1, GUSB, GYG1, GYPC, H1-0, H1-10, H1-8, H2AC21, H2AC25, H2AX, H2AZ1, H2AZ2, H2BC21, H2BC26, H2BW2, H3-3A,
H3-3B, H3-5, H3BLX2, H4C3, H4C9, H6PD, HACD2, HADHA, HADHB, HAGH, HAGHL, HAMP, HAPLN2, HAT1, HAX1, HCFC1, HCFC1R1, HCLS1, HDAC1, HDAC2, HDAC3, HDAC6, HDAC7, HDAC8, HDDC2,
HDGFL1, HDGFL3, HDHD5, HDLBP, HEATR5A, HEBP1, HEBP2, HECA, HECTD1, HECTD3, HECTD4, HEG1, HELQ, HEMGN, HERC1, HERC2, HERC4, HERPUD1, HES1, HEXB, HEXIM1, HEY1, HGS, HIF1A, HIGD1A,
HIGD1B, HINT1, HIP1R, HIPK1, HIPK2, HIVEP2, HK1, HLA-DMB, HLA-DPB1, HLA-DRA, HLA-E, HLCS, HLF, HLTF, HMBOX1, HMG20A, HMGA1, HMGCL, HMGCS1, HMGN1, HMGN3, HMOX2, HMX1, HMX3, HNF1B,
HNRNPA0, HNRNPA2B1, HNRNPA3, HNRNPAB, HNRNPC, HNRNPD, HNRNPDL, HNRNPF, HNRNPH1, HNRNPH2, HNRNPH3, HNRNPK, HNRNPL, HNRNPM, HNRNPR, HNRNPU, HNRNPUL1, HNRNPUL2, HOMER1, HOMER3, HOPX, HORMAD1, HOXB3, HOXC13, HP,
HP1BP3, HPCAL1, HPCAL4, HPN, HPRT1, HPS6, HRAS, HRNR, HS3ST1, HS3ST2, HS6ST2, HSBP1, HSD17B11, HSD17B12, HSD17B4, HSF2, HSF4, HSP90AA1, HSP90AB1, HSP90B1, HSPA12B, HSPA1A, HSPA1B, HSPA2, HSPA5,
HSPA8, HSPA9, HSPB1, HSPB2, HSPB6, HSPB8, HSPBP1, HSPD1, HSPE1, HSPH1, HTATSF1, HTR6, HTRA1, HTT, HUWE1, HYOU1, IARS1, IARS2, IBSP, ICAM1, ICE1, ID1, ID2, ID4, IDH1,
IDH2, IDH3B, IDS, IER2, IER3IP1, IER5, IFFO1, IFI30, IFI35, IFI6, IFITM1, IFNAR2, IFNGR1, IFNGR2, IFNK, IFT57, IFT80, IFT81, IGBP1, IGFBP5, IGFBP6, IGFBP7, IGFLR1, IGSF21, IGSF5,
IGSF9, IK, IKZF1, IL17RA, IL17RE, IL18BP, IL1RAP, IL22RA2, IL36RN, IL6ST, ILF3, ILK, ILKAP, ILRUN, IMMP2L, IMMT, IMP3, IMP4, IMPA1, INA, INF2, INO80B, INO80D, INPP1, INPP5A,
INPP5E, INPP5F, INPP5K, INSIG1, INSM1, INSM2, INSR, INTS10, INTS3, IP6K1, IPO13, IPO4, IPO5, IPO7, IPO9, IQCC, IQCJ, IQGAP1, IQGAP3, IQSEC1, IQSEC2, IQSEC3, IRAK1, IRF2BP1, IRF2BPL,
IRF3, IRGQ, IRS2, IRX3, ISCA1, ISCU, ISL2, ISOC1, ISY1, ITGA5, ITGA7, ITGA9, ITGAE, ITGAL, ITGAV, ITGB1BP1, ITGB4, ITIH2, ITIH5, ITM2A, ITM2B, ITM2C, ITPA, ITPK1, ITPR1,
ITPRID2, IVNS1ABP, JADE1, JADE2, JAG2, JAK1, JAM2, JCAD, JMJD1C, JMJD6, JOSD1, JPT1, JPT2, JSRP1, JTB, JUNB, JUND, JUP, KANSL1L, KARS1, KAT2A, KAT2B, KAT6A, KAT8, KATNIP,
KAZN, KBTBD11, KCNA6, KCNAB2, KCNC1, KCND2, KCND3, KCNG4, KCNH3, KCNH6, KCNJ12, KCNK1, KCNK3, KCNN4, KCNQ2, KCNS1, KCNT2, KCTD1, KCTD12, KCTD2, KCTD7, KDELR2, KDM1B, KDM2A, KDM3A,
KDM4A, KDM4B, KDM5C, KEAP1, KGD4, KHDC4, KHDRBS1, KHDRBS2, KHDRBS3, KHSRP, KIAA0232, KIAA0319L, KIAA0513, KIAA0930, KIAA1143, KIAA1191, KIAA1586, KIAA1958, KIDINS220, KIF13A, KIF1B, KIF1C, KIF21A, KIF23, KIF27,
KIF3B, KIF3C, KIF5B, KIF5C, KIFAP3, KIFBP, KIFC3, KIRREL2, KIT, KLC1, KLF14, KLF16, KLF2, KLF7, KLF9, KLHDC2, KLHDC3, KLHL23, KLHL3, KLHL38, KLHL9, KLK1, KLK6, KLK9, KM-PA-2,
KMT2A, KMT2E, KMT5C, KPNA2, KPNA6, KPNB1, KRAS, KRR1, KRT10, KRT31, KRT8, KRT83, KRT8P11, KRTAP3-2, KRTAP4-2, KTN1, KYAT3, L1CAM, LACTB, LAMA1, LAMA5, LAMB4, LAMC2, LAMP1, LAMTOR1,
LAMTOR5, LANCL1, LAP3, LAPTM4A, LAPTM4B, LAPTM5, LARP1, LARP1B, LARP4, LARP6, LARP7, LARS1, LAS1L, LASP1, LAT2, LBX2, LCLAT1, LCMT1, LCN2, LCN8, LDB2, LDB3, LDHA, LDLRAP1, LDOC1,
LEMD2, LEMD3, LENG1, LENG8, LEPROT, LGALS1, LGALS3, LGALS3BP, LGALS9, LHFPL2, LHFPL6, LHX8, LIF, LILRA4, LIMCH1, LIME1, LIMS1, LIMS2, LIMS4, LIN28B, LIN54, LIN7C, LIPA, LIPE, LIPI,
LIPJ, LIPM, LITAF, LMAN1L, LMAN2L, LMBR1L, LMBRD1, LMNA, LMNTD1, LMO2, LMO4, LMOD3, LMTK1, LMTK3, LOC101060037, LONP1, LONP2, LPAR1, LPCAT4, LPIN2, LPL, LRCH4, LRFN4, LRIG1, LRP1,
LRP10, LRP11, LRP6, LRP8, LRPAP1, LRPPRC, LRR1, LRRC23, LRRC28, LRRC37A, LRRC37A2, LRRC37A3, LRRC39, LRRC47, LRRC4C, LRRC58, LRRC59, LRRC61, LRRC7, LRRC8A, LRRC8D, LRRCC1, LRRFIP1, LRRIQ1, LRRK2,
LRSAM1, LSAMP, LSG1, LSM1, LSM12, LSM3, LSM4, LSM5, LSM6, LSM7, LSMEM2, LSP1, LTA4H, LTAP1, LTBR, LUC7L2, LUC7L3, LUZP1, LVRN, LYL1, LYPLA1, LYSMD1, LYSMD2, LYSMD4, LZIC,
LZTR1, LZTS3, MAB21L1, MAB21L4, MACF1, MACROD1, MACROH2A1, MACROH2A2, MADD, MAEA, MAG, MAGED1, MAGED2, MAGEF1, MAGEH1, MAGI3, MAGOH, MAL, MAN2A2, MAN2B2, MANF, MAP10, MAP1A, MAP1B, MAP1LC3B,
MAP1LC3B2, MAP1S, MAP2K1, MAP2K2, MAP2K3, MAP2K5, MAP3K1, MAP3K12, MAP4, MAP4K4, MAP6D1, MAP7D1, MAPK12, MAPK1IP1L, MAPK6, MAPK8IP1, MAPK8IP2, MAPK8IP3, MAPK9, MAPKAPK2, MAPKAPK3, MAPKBP1, MAPRE1, MAPRE2, MAPRE3,
MAPT, MARCHF4, MARCHF6, MARCKS, MARF1, MARK3, MARK4, MARS1, MARVELD3, MAST2, MAT2A, MAT2B, MATR3, MAX, MBD1, MBD3, MBD4, MBIP, MBNL2, MBOAT7, MBP, MBTPS1, MCAM, MCC, MCCC1,
MCCD1, MCF2L, MCFD2, MCL1, MCM7, MCTP1, MDH1, MDH2, MEA1, MEAF6, MECP2, MED10, MED13, MED13L, MED15, MED23, MED29, MED7, MEGF9, MEIS1, MEPCE, METAP1, METAP2, METTL14, METTL15,
METTL21A, METTL26, METTL3, METTL5, METTL9, MFF, MFGE8, MFN2, MFRP, MFSD2A, MGAT1, MGAT4B, MGLL, MGMT, MGRN1, MGST1, MGST2, MGST3, MIB1, MICAL2, MICOS13, MICU1, MID1IP1, MIDN, MIEN1,
MIF, MIIP, MIMS2, MINDY2, MINDY3, MIPOL1, MIR9-1HG, MIS18BP1, MISO1, MISP, MITF, MKNK1, MKNK2, MKRN1, MKRN2, MLC1, MLEC, MLF2, MLH1, MLST8, MLX, MLXIPL, MMADHC, MMGT1, MMP14,
MMP19, MMP24, MMP25, MMS19, MND1, MNMIP1, MNT, MOAP1, MOB1A, MOB3B, MOB4, MOBP, MOCS1, MOG, MOGAT3, MON1A, MORC2, MORF4L1, MORF4L2, MOSPD3, MPC1, MPC2, MPHOSPH10, MPHOSPH6, MPP1,
MPP2, MPP3, MPPED1, MPST, MPV17, MPV17L2, MRAS, MRC2, MRFAP1, MRFAP1L1, MRM2, MROH2B, MRPL11, MRPL12, MRPL14, MRPL18, MRPL19, MRPL2, MRPL20, MRPL23, MRPL24, MRPL28, MRPL3, MRPL33, MRPL40
